inositol-1,3,4,5,6-pentakisphosphate 2-kinase activity
Drosophila melanogaster, Gene Ontology annotations

Catalysis of the reaction: 1D-myo-inositol 1,3,4,5,6-pentakisphosphate + ATP = 1D-myo-inositol hexakisphosphate + ADP + H+.

Identifier: GO:0035299
Synonyms: inositol pentakisphosphate 2-kinase activity
Parent terms: is a inositol pentakisphosphate kinase activity
Aspect: molecular function
Evidence codes: IBA biological aspect of ancestor; IEA electronic annotation; IMP mutant phenotype

Genes annotated directly (1):
- Ipk1 (Inositol phosphate kinase 1): enables, IMP PMID:15322119; IEA; IBA
